Organism: Xenopus tropicalis
Source: Alliance of Genome Resources disease annotations
Evidence codes: IEA electronic annotation

Associated genes (5):
- erbb3 (erb-b2 receptor tyrosine kinase 3): marker via orthology, IEA based on Erbb3 (Rno)
- ppargc1a (PPARG coactivator 1 alpha): marker via orthology, IEA based on Ppargc1a (Rno)
- erbb2 (erb-b2 receptor tyrosine kinase 2): marker via orthology, IEA based on Erbb2 (Rno)
- erbb4 (erb-b2 receptor tyrosine kinase 4): marker via orthology, IEA based on Erbb4 (Rno)
- nrg1 (neuregulin 1): marker via orthology, IEA based on Nrg1 (Rno)

Disease: amblyopia
An eye disease that is characterized by poor vision in one eye resulting from the brain failing to process inputs from one eye and over time favors the other eye. The weaker or lazy eye often wanders inward or outward.
Identifier: DOID:10376
Synonyms: amblyopias; Anisometropic Amblyopia; anisometropic amblyopias; Developmental Amblyopia; Developmental Amblyopias; lazy eye
Parent terms: is a eye disease; is a Vision Disorders; is a brain disease
